breast malignant phyllodes tumor
Homo sapiens, Harmonizome dataset DISEASES Text-mining Gene-Disease Association Evidence Scores

Set type: disease
Association: gene-disease associations from automated text-mining of biomedical literature
Measurement: association by text-mining

Genes (21):
- NEK8 (NIMA related kinase 8)
- TP53 (tumor protein p53)
- CKS1B (CDC28 protein kinase regulatory subunit 1B)
- AGO2 (argonaute RISC catalytic component 2)
- SPARC (secreted protein acidic and cysteine rich)
- S100A10 (S100 calcium binding protein A10)
- ESR1 (estrogen receptor 1)
- PGR (progesterone receptor)
- FGF4 (fibroblast growth factor 4)
- VCL (vinculin)
- PIP (prolactin induced protein)
- CD34 (CD34 molecule)
- SDHB (succinate dehydrogenase complex iron sulfur subunit B)
- ABCC3 (ATP binding cassette subfamily C member 3)
- GATA3 (GATA binding protein 3)
- ENO2 (enolase 2)
- BRCA1 (BRCA1 DNA repair associated)
- ERBB2 (erb-b2 receptor tyrosine kinase 2)
- PDGFRA (platelet derived growth factor receptor alpha)
- ITGA2 (integrin subunit alpha 2)
- THY1 (Thy-1 cell surface antigen)
